RHJT
Homo sapiens, Harmonizome dataset DepMap CRISPR Gene Dependency

Alveolar Rhabdomyosarcoma cell line (Cancer Dependency Map)

Link: https://depmap.org/portal/cell_line/ACH-001745
Set type: cell line
Association: gene-cell line associations by sensitivity of cell line to gene knockdown
Measurement: relative cell proliferation

Genes (756):
SOX8 MYOG CUX1 DLL1 SOCS6 FAM234B FOXK2 C1orf198 BCL11A INSIG2 KBTBD8 OLIG2 QKI CCSAP RHBDD1 MYOD1 TNKS UBE2R2 PRSS38 PAX3 TFAP2B ZBTB18 LRATD1 PTCRA TARBP1
SNAI1 ANKH TAOK1 KCNK2 GRIK1 CTSC RPS6KC1 HEXA SMARCAL1 HDAC2 FOXF1 NF2 NENF B4GALT2 PITX2 WDR45B TRHDE TGFA OSTM1 PCDH7 FOXO1 NAIF1 TLR3 EXOC6B NUP210
NEK4 SLC25A37 PDHB GLDC FIRRM FBH1 C1orf115 TBC1D31 PXMP2 FBXO21 FBXW7 TMEM87B TCF12 ABHD16B JMY NID1 MEX3D PDHA1 CAPN9 RNF7 NKX3-2 TTC13 PHF14 OSBPL5 WRAP73
MMAB OR2T29 PDZRN3 OAF SDCCAG8 AGAP3 CIMIP1 CLN8 ST3GAL4 ATP13A4 FBXO28 WTIP ACTA1 CEP15 SLC39A8 SMIM10 SCT REXO5 MUC21 PLAA PLA2G4C ALDH16A1 NUDT16 ATP6V0A1 OR6C4
TFAP2E ENTR1 PCDHA7 RHOU LSP1 KNSTRN KLK8 KRTAP3-3 OR5B17 ZNF564 MOBP ADAM22 S100PBP SAMD10 MUCL3 CACNA2D3 CYBRD1 SIRAL1 FAM241B SP4 OR2G6 GALNT2 TATDN3 RWDD1 SLX4IP
LATS2 ZNF442 SLC9A5 SELENON NOVA1 PLEKHG6 ZNF582 CDK8 CARD9 PLCG1 RAPH1 LY6G5B TMEM185A MSL2 TMEM139 FANCE MARCHF3 SLC15A4 ATXN2L ZIC1 JAKMIP1 GRPEL2 DHRS9 LTN1 KDM4E
KBTBD11 NRP2 RSPO4 C9orf43 ZNF317 OR2T35 KATNIP ARHGAP20 SYCP3 IFT81 TRIP4 SYTL4 UBE2F COPS9 STUM CCDC178 IGFBPL1 ZNF496 ZNF124 KRT81 TNNC2 BBC3 MYDGF SLC39A5 NFKBIA
AMOTL2 WSB2 SHISA9 C1orf74 RNF151 TKTL2 MAST1 ECHS1 TIPE3 SREBF2 B4GALT1 CCDC186 MYOM2 GSTM5 NRL RILPL2 USP26 MACC1 RAB14 TAS2R46 FANCA UQCC4 FGFR4 HARBI1 CPA4
HOATZ SRD5A3 TPSAB1 AKAP8 SLC22A2 CLDN23 FBXL7 FKBP4 BICD1 CPLANE2 GIN1 AHDC1 TTL OR14A16 FDFT1 SERPINB13 MTARC2 FAXDC2 DNAAF5 HOXB3 MAGI1 TFAP2D AKR1C2 UBE2E2 ANKRD17
HOXC5 TMSB15A TET2 RPL3L RNF214 MARK1 MAP3K6 KCTD5 TOGARAM1 PTPRCAP FAM120B MDH2 OR51T1 FOXR2 PNPLA5 PPP1R27 PPP4R3A SLC12A2 PDSS2 OR56B4 SPICE1 TTLL9 SLA SLC25A1 OR14I1
ZNF219 DUSP13B SPIC CRMP1 PAPPA NPPC HORMAD1 REG1A MIIP ESPNL IRS1 UBN1 OR2T27 PSMD5 GTF3C6 S100Z CHRAC1 TRPC4 PHF20 FBLN2 ZNF280A IRF2BP1 NCDN SORBS1 RBM26
BLTP3A RABEP2 TRIM9 ATP6V0E1 CHRNA5 C1orf122 CDKL2 LPIN3 CCDC125 SUPT3H TANC2 PIGR MUC4 CLTA IFT70A TSNAX FYRD1 HTT FANCF PKDREJ MLIP SLC35F6 PTPRG LRFN5 TP53I3
OR52N5 GPATCH2 SCD5 UBE2Q1 HPGDS EMSY RPRML PLCD1 CLU CEP135 ETAA1 MYH13 JPT1 THAP8 CEP95 ACY1 MEX3A PARPBP KLHDC2 CENPX KRTAP21-3 RAB39A GRIP1 SOFU1 DTD2
GNG4 RAB19 OR1N2 GRID2IP TFEC FLNC C6orf118 ERBIN SS18L1 PATE4 ISM1 ST6GAL2 IGFBP4 UNC5B LRRC41 FAM199X NUTM2F FCHO2 APOA5 ARHGAP12 AFM SSTR1 ASTN2 LRRC3B REN
C10orf71 DAZAP1 SLC30A10 TNFRSF9 OR2M5 LRCH4 GDI2 OR10G9 SPAST TBC1D9B SCRN2 EML4 PALM3 COL4A3 KANK4 TMEM25 RAB5C AMBRA1 NICOL1 GLYCTK VSTM2L STEEP1 ULK3 PIWIL2 TAP1
SSTR5 HS6ST2 PHF7 PAPSS1 EOGT ZNF469 MCTP1 MEP1B IQSEC1 SLCO3A1 ATXN2 RNF19A ARSB APOC1 NEMF OTOR CDADC1 FSD1 CRAMP1 OR10P1 RASD2 PACC1 PCYT2 SACK1C UCK1
EPHX4 OR10A3 SELENOI KRTAP19-8 PIP4P1 PTOV1 PCDHGA5 MVB12A KRTAP13-4 GNRH2 MSI2 TMEM225 YBX2 F8 GRXCR2 LRRC57 ZNF385B STIMATE LYST CALCB MED15 ANKRD34B CFL2 NHERF4 THAP3
ALKBH7 COG6 KDM1A CA4 DAOA HELB FABP4 DAW1 IGFLR1 XYLT1 MED25 TMCC2 PPL MYBPC1 FIGNL1 MYOT ART1 TRAK1 HHIPL2 SIGLEC6 LRP3 KLHL18 DNAAF6 CEP20 PRRC2B
IGFALS ZEB2 GYPE CCDC33 UPP2 TMEM131L OR56A1 APOM LILRB4 ABCA3 C6orf89 GPANK1 FANCG CPO HYI MATN1 CCDC183 CASQ1 MMP3 RBM33 FAM53C ARHGDIG ADPGK ASZ1 MATCAP1
CFAP157 SH3BP5L SIRT3 SLC66A3 BRD1 WDSUB1 ZIM2 OR2B6 PGLS ITGA9 BANK1 GLTPD2 SERINC1 PMCH ROPN1 PDZD8 OR1C1 OR2T2 C2orf42 SP2 LILRB3 ARHGAP45 BAZ1A CIMAP2 MYL2
ZNF106 IL31RA UGT1A4 SGPP2 CES4A CFAP20DC SUB1 CAMK4 RUNX2 LEO1 FOXD3 WNT3A LZIC ENTHD1 PCDHGA10 FICD TAGLN MAMSTR VPS8 BAIAP3 HHAT ZDHHC11 XAF1 APOBEC3C VMA21
ST6GALNAC2 TTC3 CHN1 NT5E MYO16 MMGT1 SH2D3A SMUG1 FANCI HTRA3 TGOLN2 FAT4 RAB4B CCDC90B CIB2 EIF2AK1 MAG RAB4A TMED6 AP1M1 DES PPP1R35 SGSM3 HMOX1 EXOC2
A2M RAB3D GADD45G PTAR1 SYNPO2 FAAP100 ZNRF2 PHC1 INPPL1 LCK INHBB USP6NL IL1RAP GALNT14 ACSM5 SLC38A7 ANKRD13A RASA2 CS IGF1R ZNF695 ABLIM3 SSX5 TMEM232 ASNS
GBGT1 MLYCD TAFA3 HDHD5 BHLHE23 GOLGA4 OSBPL3 VPS29 FANCM COL6A3 SCAMP5 SPZ1 VWA2 CHI3L1 HMOX2 NUSAP1 TKFC MTX3 FGF7 LGI3 HSD11B1 MELTF NDUFA7 MTF1 ZNRF1
LRRC3 LFNG GLT6D1 CCDC77 CCDC146 PRDM11 ATG10 FKBP1A SLC12A9 TFPI2 FSCN3 CCNC MSANTD2 ASB3 TASP1 PTGES2 DCUN1D1 KCNA7 ROCK2 GH1 CYP11B2 EMC6 CIMIP2A PPIH REV3L
HS6ST3 CENPF GALNTL5 C1orf35 RHOV RTN2 FADS1 TRIP12 DLAT PCCB CCDC110 TCF3 FANCD2 TACR3 ZNF804A ST8SIA2 CHRNB1 FREY1 CA12 NXNL2 FOXK1 MPPED2 LKAAEAR1 PCBP4 METTL8
OR13G1 B4GALT7 SMAGP ANO4 SLCO4C1 HLA-E OR4N2 SOWAHB MAP7D3 SIVA1 SLC38A2 CFAP36 GPSM1 AGO1 HS1BP3 NHSL3 SLC18A1 PTPN4 PAX9 RNF213 XPR1 CILK1 AP5M1 ADD2 WNK4
ST6GALNAC1 TRPC1 SETD2 TULP1 NOAZFP OSBPL9 ARPP19 HEATR5B RBMXL2 SPATA24 MBD6 VSX1 FOXC2 AP3S1 PPIAL4G PDP1 NARF KRTAP4-8 TYROBP PHLDB3 SH2B1 QRFPR RAET1L CASP1 CSRNP3
GOLGB1 CCND2 GALR2 NXPE4 CNDP1 DXO ZNF266 ENTPD1 RALGAPA1 CEBPG ATRX PARP15 TMEM9B ABHD15 GPATCH1 RAPGEF4 PI16 SLC2A14 ISOC2 GLRX3 TRAM1 UCN PCSK4 LSM14B BNIP3
OR4F6 TMC6 SREK1IP1 EZH2 MARF1 DNAJB6 SYDE1 CYB5A ACTR3C ADNP HES2 ALKAL1 MEAF6 TBL1XR1 P2RY10 FUS TBC1D32 MORC3 OTUD3 TMEM116 CCNT1 FUBP1 LIG1 TNIP3 ASCL3
STAT5A ASB1 RBM12 CYP2A7 SLC25A51 SCYL2
